GO0007076 mitotic chromosome condensation
Mus musculus, miEAA, miRWalk GO mature

microRNAs (3):
- mmu-miR-124-3p
- mmu-miR-574-5p
- mmu-miR-9-5p
